Compound: DIDS
Species: Homo sapiens
Database: Probes & Drugs

Targets (13):
- CYP3A4 (cytochrome P450 family 3 subfamily A member 4): biochemical pActivity 4.9
- HSD17B10 (hydroxysteroid 17-beta dehydrogenase 10): biochemical pActivity 4.6
- ALDH1A1 (aldehyde dehydrogenase 1 family member A1): biochemical pActivity 4.6
- P2RX3 (purinergic receptor P2X 3): biochemical pActivity 4.96; cellular pActivity 6.0
- RAD51 (RAD51 recombinase): biochemical pActivity 6.08
- KDM4E (lysine demethylase 4E): biochemical pActivity 4.65
- TDP1 (tyrosyl-DNA phosphodiesterase 1): biochemical pActivity 4.65
- P2RY6 (pyrimidinergic receptor P2Y6): biochemical pActivity 5.28
- HPGD (15-hydroxyprostaglandin dehydrogenase): biochemical pActivity 4.55
- RAD1 (RAD1 checkpoint DNA exonuclease): biochemical pActivity 5.85
- LTA (lymphotoxin alpha): biochemical pActivity 5.0
- P2RX7 (purinergic receptor P2X 7): cellular pActivity 4.46
- MAPT (microtubule associated protein tau): biochemical pActivity 4.85
